Organism: Homo sapiens
Source: Harmonizome dataset Pathway Commons Protein-Protein Interactions
Set type: interacting protein
Association: protein-protein associations from low-throughput or high-throughput protein-protein interaction data
Measurement: association by data aggregation

Genes (25):
- MRPL17 (mitochondrial ribosomal protein L17)
- CNTROB (centrobin, centriole duplication and spindle assembly protein)
- HNRNPM (heterogeneous nuclear ribonucleoprotein M)
- ATN1 (atrophin 1)
- EFS (embryonal Fyn-associated substrate)
- PCBP4 (poly(rC) binding protein 4)
- TNNI3 (troponin I3, cardiac type)
- CPAP (centrosome assembly and centriole elongation protein)
- HGS (hepatocyte growth factor-regulated tyrosine kinase substrate)
- KPNB1 (karyopherin subunit beta 1)
- YWHAQ (tyrosine 3-monooxygenase/tryptophan 5-monooxygenase activation protein theta)
- DNAJC14 (DnaJ heat shock protein family (Hsp40) member C14)
- CSNK2B (casein kinase 2 beta)
- CELF4 (CUGBP Elav-like family member 4)
- MED12 (mediator complex subunit 12)
- YWHAB (tyrosine 3-monooxygenase/tryptophan 5-monooxygenase activation protein beta)
- ZNF521 (zinc finger protein 521)
- VTA1 (vesicle trafficking 1)
- UBC (ubiquitin C)
- NCDN (neurochondrin)
- CALM1 (calmodulin 1)
- ESS2 (ess-2 spliceosome associated protein)
- YWHAZ (tyrosine 3-monooxygenase/tryptophan 5-monooxygenase activation protein zeta)
- ESRRA (estrogen related receptor alpha)
- MRPS31 (mitochondrial ribosomal protein S31)

Set: LYST
lysosomal trafficking regulator. This gene encodes a protein that regulates intracellular protein trafficking in endosomes, and may be involved in pigmentation. Mutations in this gene are associated with Chediak-Higashi syndrome, a lysosomal storage disorder. Alternative splicing results in multiple transcript variants, though the full-length nature of some of these variants has not been determined. [provided by RefSeq, Apr 2013] (NCBI Entrez Gene Database, 1130)
Link: http://www.ncbi.nlm.nih.gov/gene/1130
